Organism: Rattus norvegicus
Source: Gene Ontology annotations
Aspect: biological process
Evidence codes: IBA biological aspect of ancestor; IEA electronic annotation; IEP expression pattern; ISO sequence orthology; ISS sequence or structural similarity

Genes annotated directly (22):
- Pogz (pogo transposable element derived with ZNF domain): acts upstream of or within positive effect, ISO
- Rpa1 (replication protein A1): acts upstream of or within, ISO | involved in, ISO
- Mcm9: involved in, ISS; ISO
- Rad54b (RAD54 homolog B): acts upstream of or within, ISO | involved in, IEA
- Poll (DNA polymerase lambda): involved in, ISS; IEA; ISO
- Atm (ATM serine/threonine kinase): acts upstream of or within, ISO | involved in, IEA; ISO
- Rad52 (RAD52 DNA repair protein): acts upstream of or within, ISO | involved in, IEA; IBA
- Rbbp8 (RB binding protein 8, endonuclease): involved in, ISS; ISO
- Hus1 (HUS1 checkpoint clamp component): involved in, IBA; IEA; ISO
- Sfr1: involved in, IEA; ISS; IBA; ISO
- Blm (BLM RecQ like helicase): involved in, IBA; IEA; ISO
- Rad51 (RAD51 recombinase): acts upstream of or within, ISO | involved in, IEP PMID:14755242; IEA; ISO
- Mms22l (MMS22-like, DNA repair protein): involved in, IEA; IBA; ISO
- Rmi1 (RecQ mediated genome instability 1): involved in, IBA; IEA; ISO
- Morf4l1 (mortality factor 4 like 1): involved in, ISS; ISO
- Brca2 (BRCA2, DNA repair associated): acts upstream of or within, ISO | involved in, IEA; ISS; IBA; ISO
- Xrcc2 (X-ray repair cross complementing 2): acts upstream of or within, ISO | involved in, IEA; IBA; ISO
- Rad54l (RAD54 like): acts upstream of or within, ISO | involved in, IEA; ISO
- Nsmce2 (NSE2 SUMO ligase component of SMC5/6 complex): involved in, IEA; ISS; IBA; ISO
- Ube2n (ubiquitin-conjugating enzyme E2N): acts upstream of, ISO
- Sem1 (SEM1 26S proteasome subunit): acts upstream of or within, ISO | involved in, IBA
- Palb2 (partner and localizer of BRCA2): involved in, IEA; IBA; ISO

Genes annotated directly: involved in, IEA; ISO (21):
Dmc1, Ints3, Rad51b, Ap5s1, Xrcc3, Slx4, Top3a, Zfyve26, Samhd1, Rad51c, Topbp1, Spidr, Helq, Brd9, Psmd14, Aste1, Chd4, Htatsf1, Ino80, Mbtd1, Zmynd8

Genes annotated directly: involved in, IBA (12):
Ankle1, Ercc4l1, LOC120093168, Nsmce1, Ppp4c, Recql, Recql5, Rev3l, Rnf138l1, Rpa3l1, Smc6, Wrn

Genes annotated directly: involved in, ISS; IBA; IEA; ISO (4):
Tonsl Swi5 Meiob Mcm8

Genes annotated directly: involved in, ISO (18):
- Ap5z1 (adaptor related protein complex 5 subunit zeta 1)
- Epc1 (enhancer of polycomb 1)
- Ercc5 (ERCC excision repair 5, endonuclease)
- Fan1 (FANCD2 and FANCI associated nuclease 1)
- Gen1 (GEN1 structure-specific endonuclease)
- Haus3 (HAUS augmin-like complex, subunit 3)
- Hells (helicase, lymphoid specific)
- Inip (INTS3 and NABP interacting protein)
- Poln (DNA polymerase nu)
- Rad50 (RAD50 double strand break repair protein)
- Rad51ap1 (RAD51 associated protein 1)
- Rad51d (RAD51 paralog D)
- Rfwd3 (ring finger and WD repeat domain 3)
- Rmi2 (RecQ mediated genome instability 2)
- Rnf169 (ring finger protein 169)
- Smc5 (structural maintenance of chromosomes 5)
- Swsap1 (SWIM-type zinc finger 7 associated protein 1)
- Yy1 (YY1 transcription factor)

Genes annotated directly: involved in, ISS; IBA; ISO (7):
Aunip, Kat5, Mre11, Nabp1, Nabp2, Rnf138, Rpa2

Genes annotated directly: involved in, IBA; ISO (8):
Nbn Rpa3 Slx1b Brca1 Exd2 Zswim7 Ercc4 Nucks1

Genes annotated directly: acts upstream of or within, ISO (26):
H2ac1, H2ac10, H2ac12, H2ac18, H2ac20, H2ac21, H2ac23, H2ac25, H2ac4, H2aj, H2ax, Hist1h2ac, Hist1h2af, Hist1h2ah, Hist1h2ai, hist1h2ail2, Hist1h2al1, Hist1h2an, Hist2h2aa2, Kash5, Kdm4d, LOC100910554, Rad21l1, Rec8, Sfpq,
Wdr48

Further genes annotated to more specific terms (10):
- Fancm (FA complementation group M)
- Mcm4 (minichromosome maintenance complex component 4)
- Mcmdc2 (minichromosome maintenance domain containing 2)
- Gins4 (GINS complex subunit 4)
- Mcm3 (minichromosome maintenance complex component 3)
- Mcm2 (minichromosome maintenance complex component 2)
- Mus81 (MUS81 structure-specific endonuclease subunit)
- Gins2 (GINS complex subunit 2)
- Cdc7 (cell division cycle 7)
- Fancb (FA complementation group B)

GO term: double-strand break repair via homologous recombination
The error-free repair of a double-strand break in DNA in which the broken DNA molecule is repaired using homologous sequences. A strand in the broken DNA searches for a homologous region in an intact chromosome to serve as the template for DNA synthesis. The restoration of two intact DNA molecules results in the exchange, reciprocal or nonreciprocal, of genetic material between the intact DNA molecule and the broken DNA molecule.
Identifier: GO:0000724
Synonyms: HDR; homologous recombinational repair; homology-directed repair; HRR; Rad51-dependent recombinational repair; Rhp51-dependent recombinational repair
Parent terms: is a recombinational repair; is a double-strand break repair
Child terms with annotated genes: double-strand break repair via break-induced replication (8); double-strand break repair via synthesis-dependent strand annealing (11); replication-born double-strand break repair via sister chromatid exchange (5)
